Organism: Homo sapiens
Source: DisGeNET, all sources
Class: Finding

Score 0.1 to 0.3 (7):
ABCD1, GBA1, SLC20A2, AFG3L2, PRMT7, ASXL2, TUBB6

Disease: Serum lipids high (finding)
UMLS: C0428465
